# GOCC_PRESYNAPTIC_CYTOSKELETON

Organism: Homo sapiens
Source: MSigDB 2026.2.Hs, GO cellular component

presynaptic cytoskeleton

Members (5):
- BSN (bassoon presynaptic cytomatrix protein)
- FAM107A (family with sequence similarity 107 member A)
- NEFL (neurofilament light chain)
- PCLO (piccolo presynaptic cytomatrix protein)
- RAD51 (RAD51 recombinase)

Exact source: GO:0099569
